# PMC3942330 F6

Organism: Homo sapiens
Source: Enrichr library PFOCR Pathways 2023
Set type: genes read from a pathway figure of a published paper
Resource: https://pfocr.wikipathways.org/

Genes (9):
- CDH1 (cadherin 1)
- EPHB1 (EPH receptor B1)
- KSR1 (kinase suppressor of ras 1)
- PLD1 (phospholipase D1)
- RAF1 (Raf-1 proto-oncogene, serine/threonine kinase)
- RAP1A (RAP1A, member of RAS oncogene family)
- RAP2A (RAP2A, member of RAS oncogene family)
- RAP2C (RAP2C, member of RAS oncogene family)
- TNIK (TRAF2 and NCK interacting kinase)

Study: PMC3942330
